histone mRNA catabolic process
Bos taurus, Gene Ontology annotations

The chemical reactions and pathways resulting in the breakdown of histone messenger RNA (mRNA).

Identifier: GO:0071044
Parent terms: is a nuclear-transcribed mRNA catabolic process; is a histone mRNA metabolic process
Aspect: biological process
Evidence codes: IEA electronic annotation; ISS sequence or structural similarity

Genes annotated directly (6):
- DCP2 (decapping mRNA 2): involved in, IEA
- EXOSC10 (exosome component 10): involved in, IEA
- EXOSC4 (exosome component 4): involved in, ISS; IEA
- LSM1 (LSM1 homolog, mRNA degradation associated): involved in, ISS; IEA
- MTPAP (mitochondrial poly(A) polymerase): involved in, IEA
- TENT2 (terminal nucleotidyltransferase 2): involved in, ISS; IEA

Shown not to apply (1):
- TUT1 (terminal uridylyl transferase 1, U6 snRNA-specific): involved in, ISS
